# cellular response to laminar fluid shear stress

Organism: Homo sapiens
Source: Gene Ontology annotations
Aspect: biological process
Evidence codes: IDA direct assay; IMP mutant phenotype; ISS sequence or structural similarity; NAS non-traceable author statement; TAS traceable author statement

Any process that results in a change in state or activity of a cell (in terms of movement, secretion, enzyme production, gene expression, etc.) as a result of a laminar fluid shear stress stimulus. Laminar fluid flow is the force acting on an object in a system where the fluid is moving across a solid surface in parallel layers.

Genes annotated directly (9):
- ASS1 (argininosuccinate synthase 1): involved in, IMP (occurs in aortic endothelial cell) PMID:21106532
- KLF2 (KLF transcription factor 2): involved in, IMP PMID:23043106
- KLF4 (KLF transcription factor 4): involved in, IMP (occurs in endothelial cell of umbilical vein) PMID:22430140
- MAP2K5 (mitogen-activated protein kinase kinase 5): involved in, TAS PMID:20551324
- MAPK7 (mitogen-activated protein kinase 7): involved in, TAS PMID:20551324; IMP PMID:23043106
- MIR126 (microRNA 126): involved in, ISS (occurs in blood vessel endothelial cell)
- NFE2L2 (NFE2 like bZIP transcription factor 2): involved in, IMP PMID:23043106
- SREBF2 (sterol regulatory element binding transcription factor 2): involved in, NAS PMID:15358760
- XBP1 (X-box binding protein 1): involved in, IDA PMID:25280941

Further genes annotated to more specific terms (22):
- ADCY1 (adenylate cyclase 1)
- ADCY2 (adenylate cyclase 2)
- ADCY3 (adenylate cyclase 3)
- ADCY4 (adenylate cyclase 4)
- ADCY5 (adenylate cyclase 5)
- ADCY6 (adenylate cyclase 6)
- ADCY7 (adenylate cyclase 7)
- ADCY8 (adenylate cyclase 8)
- ADCY9 (adenylate cyclase 9)
- AKT1 (AKT serine/threonine kinase 1)
- CAPN2 (calpain 2)
- GNAS (GNAS complex locus)
- MTOR (mechanistic target of rapamycin kinase)
- PDPK1 (3-phosphoinositide dependent protein kinase 1)
- PKN2 (protein kinase N2)
- PRKACA (protein kinase cAMP-activated catalytic subunit alpha)
- PRKACB (protein kinase cAMP-activated catalytic subunit beta)
- PRKACG (protein kinase cAMP-activated catalytic subunit gamma)
- PRKAR1A (protein kinase cAMP-dependent type I regulatory subunit alpha)
- PRKAR1B (protein kinase cAMP-dependent type I regulatory subunit beta)
- PRKAR2A (protein kinase cAMP-dependent type II regulatory subunit alpha)
- PRKAR2B (protein kinase cAMP-dependent type II regulatory subunit beta)

Identifier: GO:0071499
Parent terms: is a response to laminar fluid shear stress; is a cellular response to fluid shear stress
Child terms with annotated genes: vascular endothelial cell response to laminar fluid shear stress (22)
